# L-655,240

Organism: Homo sapiens
Source: Probes & Drugs

Targets (12):
- CYP1A2 (cytochrome P450 family 1 subfamily A member 2): biochemical pActivity 4.8
- CYP2C19 (cytochrome P450 family 2 subfamily C member 19): biochemical pActivity 6.5
- CYP2C9 (cytochrome P450 family 2 subfamily C member 9): biochemical pActivity 6.3
- CYP3A4 (cytochrome P450 family 3 subfamily A member 4): biochemical pActivity 4.6
- HIF1A (hypoxia inducible factor 1 subunit alpha): biochemical pActivity 4.9
- HPGD (15-hydroxyprostaglandin dehydrogenase): biochemical pActivity 4.55
- HSD17B10 (hydroxysteroid 17-beta dehydrogenase 10): biochemical pActivity 4.4
- KDM4E (lysine demethylase 4E): biochemical pActivity 4.45
- LEF: biochemical pActivity 5.7
- MAPT (microtubule associated protein tau): biochemical pActivity 4.4
- PTGES2 (prostaglandin E synthase 2): biochemical pActivity 5.58
- TSHR (thyroid stimulating hormone receptor): biochemical pActivity 4.8
